Organism: Canis lupus familiaris
Source: Gene Ontology annotations
Aspect: biological process
Evidence codes: IBA biological aspect of ancestor; IEA electronic annotation

Genes annotated directly (4):
- GALE (UDP-galactose-4-epimerase): involved in, IBA; IEA
- GALK1 (galactokinase 1): involved in, IEA
- GALM (galactose mutarotase): involved in, IEA
- GALT (galactose-1-phosphate uridylyltransferase): involved in, IBA; IEA

GO term: beta-D-galactose catabolic process via UDP-galactose, Leloir pathway
The chemical reactions and pathways resulting in the breakdown of beta-D-galactose, via the intermediate UDP-galactose.
Identifier: GO:0033499
Synonyms: galactose breakdown via UDP-galactose; galactose catabolism via UDP-galactose; galactose degradation via UDP-galactose; Leloir Pathway
Parent terms: is a galactose catabolic process; is a organophosphate metabolic process; is a carbohydrate derivative metabolic process
